# Coarse hair

Organism: Homo sapiens
Source: Enrichr library DisGeNET
Set type: genes associated with a disease
Resource: https://www.disgenet.org

Genes (44):
BCS1L, NOTCH3, GNS, SLC25A24, RAF1, TGM3, SEC23A, TMCO1, ATP6V0A2, SOS2, RIT1, VPS33A, RRAS, NAGLU, HR, ATP6V1A, BRAF, TP63, SOS1, LZTR1, LPAR6, SGSH, RASA2, PTPN11, NECTIN4,
KRAS, SUMF1, PLOD3, A2ML1, INSR, IKBKG, PADI3, HGSNAT, RPS6KA3, ERCC3, ATP6V1E1, KAT6B, EPS8L3, KRT74, FLNA, NRAS, ATP7A, CERT1, SMARCAL1
